Hepatitis C virus genotype 2 NS3 protease/helicase
Homo sapiens, Enrichr library Virus-Host PPI P-HIPSTer 2020

Set type: human proteins that interact, or are predicted to interact, with a virus or viral protein
Resource: http://phipster.org/

Genes (39):
APP, ARRB2, ATM, BAG3, BRCA1, CD8A, CSNK2A1, DDX3X, DHX9, DNAJC14, ELAVL1, EP300, EVL, FN1, GRB2, HSPA4, ITGA4, LILRB1, PFAS, RB1, RBL1, RBL2, SFN, SQSTM1, SRC,
STAT1, STAT3, SUMO2, TARS1, TERF1, TERF2, VARS1, VCP, YWHAB, YWHAE, YWHAG, YWHAH, YWHAQ, YWHAZ
